Plasminogen Activator Inhibitor 1
Homo sapiens, Enrichr library PhenGenI Association 2021

Set type: genes mapped to variants associated with a trait
Resource: https://www.ncbi.nlm.nih.gov/gap/phegeni

Genes (21):
BMAL1, RHOA, SRRT, TRIP6, LRRTM4, PGAM5P1, ACHE, DAG1, AP1S1, FAT4, RPS29P15, NICN1, NAT16, SUCLA2P2, MOGAT3, PPARG, UFSP1, SLC12A9, SERPINE1, AMT, TMEM232
